GO term: amino acid export across plasma membrane
Species: Mus musculus
Database: Gene Ontology annotations
Description: The directed movement of amino acids from inside of a cell, across the plasma membrane and into the extracellular region.
Identifier: GO:0032973
Synonyms: amino acid efflux
Parent terms: is a amino acid transmembrane transport; is a export across plasma membrane
Aspect: biological process
Evidence codes: IEA electronic annotation; ISO sequence orthology; ISS sequence or structural similarity

Genes annotated directly (2):
- Slc36a2 (solute carrier family 36 (proton/amino acid symporter), member 2): involved in, ISO
- Slc38a5 (solute carrier family 38, member 5): involved in, ISS; ISO; IEA
